# LMX1B (LIM homeobox transcription factor 1 beta)

Organism: Homo sapiens
Source: ChEA3 tissue library, heart
Content: genes co-expressed with the factor in samples of this tissue

Co-expressed genes (300):
GLYATL2, ANKDD1B, RP11-631M6.2, OR51Q1, CYP4X1, GLYATL1P2, RP11-1275J23.3, FOXI2, GLYATL1P4, RP11-420K14.3, ZNF280C, TAS2R3, EPHA6, TRPM6, FNBP1L, RP11-142C4.5, VAV3, HNF1B, RP11-1396O13.2, PLPPR1, RFX6, RP6-149D17.1, CCDC88C, RP11-142C4.4, HADHAP1,
RP11-91J3.1, BRCC3P1, DSCAM, PRRC2C, DLL1, FKBP1AP2, CTC-287O8.1, EXPH5, ZBTB21, BRWD3, STXBP5L, SPRY4, GCH1, CTAGE14P, ANKRD10, RP11-268I9.1, RNF152, ATPSCKMT, ACAA2, ENPP2, DICER1, HSP90AA1, NEK3, PTPN13, TDRD10,
DNAJA1, TFCP2L1, POU2F1, RP11-147I3.1, ERVV-1, LAGE3P1, ICOSLG, VEZF1, MAPK10, TNRC6C, MTAPP2, ARMC3, RP11-576C12.1, FLRT3, VSIG2, TAS2R6P, LMO2, IKZF5, CFAP43, RPL17P22, CBFA2T3, KIAA1217, FUT9, HSPB8, EFHD1,
CTD-2339M3.1, AL121578.5, NLGN4X, AURKAP1, NTRK2, SOFU1, PLXDC1, SRRM1P3, RP11-624D20.1, TOX3, UNC5D, HEYL, ANKRD45, NKRF, ADAM3A, RFX3, DBNDD2, CYS1, BCL2, PET117, MXI1, RP11-712B9.6, MIA, TM2D3, AMOT,
SLX4IP, CAMK2N1, HSPBAP1, PTGDS, TOB2, PTPN12, DDX53, NR6A1, SOST, UBE2B, RP11-551G24.2, FAT3, CHST9, DDX17, FTOP1, DOK6, SOX10, CBX5, TAS2R4, CYYR1, RNF168, ATOH1, COX6A2, GPR171, DUSP8,
MRTFB, CLVS2, TPM3P6, TCP11X2, KIAA1958, PAX2, PPID, RP11-420K14.6, VN1R82P, NRN1, UBE2QL1, WNK3, RP11-162A23.5, AIM2, PHACTR2P1, AIF1L, ADAM22, GSN, SOX7, RP11-30B1.1, RP11-1396O13.1, CLMN, RPS20P22, CRYAB, S100A1,
AP000866.1, GRB14, UBN2, RPS6KL1, DYNLL2, DGKK, NDNF, COQ2, PDZD8, MSANTD2, OSBPL1A, AGO1, TAMALIN, MTMR7, LTBP4, THAP5P1, LRRIQ1, TPM3P9, ARMH3, ABHD3, MSL2, LINGO2, PRKDC, KCTD6, ANAPC16,
BAG3, UBE2D1, HSPA1A, ESAM, DPT, ANKRD46, RP11-635N19.2, SPARCL1, SLC43A3, RP11-235G24.2, AC006042.8, CRYM, HNRNPH1, FAT2, AC023283.1, POLA1, DDHD1, FUT1, GABRR3, SAV1, HSPH1, AFF1, UBE2D4, RHOH, HTATSF1,
ALDH1A1, PRR14L, KSR2, ACVR2B, BPNT2, KCNJ16, KL, CAMTA1, MDH1B, INTS4P1, APOD, POLHP1, TMEM140, SLC25A39P1, TRMT10B, TJP1, NDUFAF6, EFCC1, PSMD10P1, CHMP4BP1, N4BP2L1, OR7A5, PCMTD2, DIPK2B, MKNK2,
SCAF4, SLC25A53, CCNI, LYRM1, AHCTF1, PKHD1, SERPING1, EBLN2, LHX6, RP11-332O19.2, DNAH6, RP5-862P8.2, TAS2R5, ELAVL4, CDK5RAP2, FUNDC2, ARHGAP27, PTPN2P1, SLC6A1, CEP95, SLC12A1, DNAJC19, SLC6A16, MAL, CD74,
RILPL1, SEMA4D, RP11-382D8.3, GRIN2B, PCDH15, CFAP91, ELF5, TC2N, MSRB2, GPBP1, RPS15AP10, IGIP, DMTF1, MT-CYB, SECISBP2, TCF24, CD34, RPL3L, HOXD9, BNIP3P22, ZNF799, RUFY3, CBR4, OTUD7A, CNNM4,
ZDHHC15, SEMA3G, NDUFB4, GLYATL1P1, CBX7, SGCG, CPTP, SELENOK, KCNK10, CD5L, SLC25A28, SYCP2L, TNNI3, NDUFB10, DYDC2, RGMA, LIFR, POLR2M, MTATP6P1, OTUD1, RBM26, BTBD3, RPL35AP31, ITIH5, FOXA1
